Cataract microphthalmia septal defect
Homo sapiens, Enrichr library Rare Diseases AutoRIF ARCHS4 Predictions

Set type: genes associated with a disease
Resource: https://amp.pharm.mssm.edu/geneshot/

Genes (200):
ATXN2L, EIF4G1, WDTC1, U2AF2, CANT1, SF1, KHSRP, SLC2A2, XBP1, BRD2, ZDHHC18, PCK2, FKBP4, ACSM5, ZNF592, CHERP, SERPINA4, ZNF768, SRRT, SLC6A6, GANAB, CNOT3, SLCO1B1, PTBP1, SF3A1,
GCN1, TMEM164, RPS2P5, SP1, SYMPK, SEC16A, ALDH4A1, HCFC1, CPB2, PLA2G12B, ADH1C, DENND4B, RNF44, INTS1, HNRNPL, UGT2B7, CYP4F2, MTOR, STRN4, SLC22A7, NADK, ESRP2, CYP2J2, NUP205, PRCC,
HDGF, USP19, NBEAL2, KIF26A, AADAC, CYP26B1, CBS, SLC28A1, GTF3C1, EEF2, DCAF15, KNG1, EIF3B, DHX37, PON1, PCNX3, SERPINC1, GLYR1, VASP, SRRM2, CNOT1, GPT, REPIN1, PRMT2IP, FUS,
GRK2, NOP9, CSK, SLC10A1, SMARCD2, TRAF7, MAZ, ZNF217, BAZ2A, MARK2, KIAA2013, PRPF19, DIAPH1, BLTP2, CYP2C18, CORO1B, UBA1, HTT, LMNB1, SMG5, ADH1A, MOGS, TAOK2, HNRNPUL1, TRAPPC10,
CSNK1G2, CERS2, TRIM25, CCAR2, RP4-608O15.3, DNM2, ZNF703, SETD1A, NSD1, MEPCE, KHK, UBP1, FRAT2, SUPT6H, AKT1, UPF1, UBTF, SEPHS2, NHERF1, RNF40, LDB1, NR1I2, AFM, KPNB1, ACIN1,
ANGPTL3, KMT2B, DHX34, LARP1, XPO6, SLC22A1, SZRD1, SPINDOC, ERF, CYP4F3, ESRRA, POM121, FBRS, TAF15, MYBL2, GNB2, PRR12, CLUH, PHRF1, ANKRD52, NR1H4, BAAT, CTDSP1, INPPL1, BAG6,
MTA1, ERGIC1, PPP6R1, ADAR, CPSF7, KDM5C, RAB35, CRABP2, GBA3, GRK6, ATXN7L3, PBX2, CYP2C9, RARA, NUP210, CMTR1, TLE3, PLCB3, HSD17B6, ISY1-RAB43, INCENP, UGT1A4, TRIM28, PRPF8, TRRAP,
NACC1, ZDHHC5, MAML1, UBN1, PLCG1, STARD10, FBXL19, HIRA, ILF3, SRCAP, DIDO1, RCC2, DAZAP1, DPYS, HAO1, CYP2D6, TRAPPC14, CARM1, GAK, SNRNP200, PRRC2A, NHSL3, APH1A, RXRA, GATAD2A
